EGR2 (early growth response 2) (part 7 of 7)
Homo sapiens, UniBind robust binding sites

Method: ChIP-seq peaks with a well-placed motif match, within 1000 bases of a transcription start site; from most of the collection's experiments

Genes with a site, most supported first, continued:
ZNF283 ZNF230 ZNF230-DT ZNF222 ENSG00000267022 ENSG00000267144 ZNF223 ZNF284 ZNF225-AS1 ZNF225 ZNF226 AC138470.2 ZNF227 ENSG00000267188 ZNF229 AC245748.3 BCL3 NECTIN2 GEMIN7 ENSG00000267346 TRAPPC6A BLOC1S3 EXOC3L2 MARK4 CKM
EML2-AS1 FBXO46 SIX5 ENSG00000268434 IGFL1P2 HIF3A ENSG00000269151 CALM3 PPP5D1P ENSG00000279161 STRN4 AC008622.2 AP2S1 ARHGAP35 LOC124904731 C5AR2 KPTN ENSG00000268061 NOP53 CABP5 PLA2G4C ZNF114 ENSG00000268186 CYTH2 LOC105372430
AC022154.1 FUT1 LOC105372432 BAX ENSG00000267685 CGB7 ENSG00000283251 AC008687.2 NTF4 AC008687.3 ENSG00000283663 FCGRT PRR12 ADM5 FUZ MED25 IZUMO2 POLD1 AC008743.1 C19orf81 KLK7 ENSG00000268336 ENSG00000267905 ETFB ENSG00000269181
ZNF175 ENSG00000289967 SIGLEC5 HAS1 ZNF615 ZNF880 ZNF701 ZNF468 ZNF320 ZNF888 ENSG00000269646 ZNF845 ZNF525 ZNF813 VN1R103P MIR935 CACNG6 TMC4 TTYH1 AC245884.1 AC245884.9 ENSG00000238094 RDH13 PPP1R12C AC010327.8
IL11 AC020922.3 RPL28 ZNF579 AC008735.4 ZNF581 ZNF583 ZNF471 AURKC ZNF543 ZNF548 ENSG00000269533 ZNF17 ZNF773 ZNF550 ZIK1 TPRG1LP1 ZNF776 ZNF256 ZNF544 ENSG00000283515 ENSG00000252211 ZNF324 SLC27A5 TRIM28
RN7SL525P ENSG00000232057 RPS7 LOC124907726 AC010907.2 RSAD2 CMPK2 RNF144A ID2-AS1 MBOAT2 ENSG00000290023 ASAP2 GRHL1 LOC105373422 AC010969.1 CYS1 NOL10 RN7SL832P AC092687.3 KCNF1 LRATD1 AC068286.2 CYRIA AC008164.1 VSNL1
KCNS3 RDH14 TTC32 ENSG00000271991 WDR35 WDR35-DT MATN3 RHOB ENSG00000290108 AC012506.3 KLHL29 ENSG00000279526 RPS13P4 ENSG00000233747 DNMT3A ENSG00000289567 DTNB RAB10 ENSG00000286707 CIMIP2C SLC35F6 MAPRE3 MAPRE3-AS1 CGREF1 ABHD1
PREB SLC5A6 ATRAID CAD SLC30A3 ZNF512 ENSG00000259080 SUPT7L SLC4A1AP YPEL5 RNA5SP90 SRD5A2 DPY30 ENSG00000288937 SPAST NLRC4 YIPF4 BIRC6 TTC27 LOC100271832 ENSG00000223951 ENSG00000119812 CEBPZOS CYP1B1 CYP1B1-AS1
GALM THUMPD2 ENSG00000227028 SLC8A1 ENSG00000288992 EML4 EML4-AS1 COX7A2L VDAC1P13 HAAO ENSG00000288886 ENSG00000286796 THADA PLEKHH2 PREPL CAMKMT SIX3 SIX3-AS1 ENSG00000239332 TTC7A MCFD2 ENSG00000234690 KCNK12 LOC105374593 CHAC2
PSME4 EFEMP1 VRK2 AC068193.1 ENSG00000233723 AHSA2P PELI1 AC012368.1 LINC02245 CEP68 LOC124906140 SPRED2 LOC105374780 ENSG00000237979 LINC03050 LOC101927661 ETAA1 PNO1 DNAAF10 PPP3R1-AS1 CNRIP1 PROKR1 NFU1 AAK1 GMCL1
AC016700.3 LINC01816 TIA1 FIGLA ATP6V1B1-AS1 AC007881.2 ZNF638 DYSF ENSG00000289615 EXOC6B SPR SFXN5 PRADC1 CCT7 TPRKB DUSP11 STAMBP AC073046.1 ENSG00000279181 MTHFD2 AC073263.2 INO80B INO80B-WBP1 MOGS AC005041.5
MRPL53 MRPL19 GCFC2 AC005034.6 CTNNA2 DNAH6 KCMF1 ENSG00000290085 TGOLN2 ENSG00000290110 RETSAT ELMOD3 POLR1A PTCD3 IMMT AC009309.1 MRPL35 FOXI3 EIF2AK3-DT MRPS5 ZNF514 ZNF2 ENSG00000289685 FAHD2A ASTL
AC012307.1 SNRNP200 LMAN2L ANKRD39 SEMA4C ANKRD36B AC017099.2 ACTR1B CNGA3 AC092675.2 INPP4A MGAT4A TXNDC9 EIF5B AC092667.1 CHST10 RPL31 AC016738.1 RNF149 IL1R1 SLC67A2 TMEM182 MRPS9 MRPS9-AS2 TSLIG2
ENSG00000272994 FHL2 UXS1 LIMS1 GCC2-AS1 CCDC138 ENSG00000259863 BUB1 LOC105373554 ANAPC1 AC093675.1 ZC3H8 RGPD8 POLR1B ENSG00000234997 ENSG00000289035 PGM5P4-AS1 MIR1302-3 ENSG00000279267 SLC35F5 LOC124907878 DBI C2orf76 EPB41L5 GLI2
TFCP2L1 BIN1 CYP27C1 MIR4783 SFT2D3 POLR2D LINC02572 ENSG00000286957 VMA22 IMP4 SMIM39 ENSG00000284659 ENSG00000214077 MIR4784 ENSG00000230992 ENSG00000228721 ENSG00000200708 UBXN4 ENSG00000289974 MIR7157 QTMAN-AS1 ENSG00000232606 ENSG00000287115 KIF5C LYPD6B
MMADHC MMADHC-DT RND3 ENSG00000283228 AC012066.2 LINC01876 GALNT5 UPP2 BAZ2B CD302 AC009961.4 MIR4785 PSMD14 PSMD14-DT TBR1 KCNH7 FIGN SLC38A11 CSRNP3 GALNT3 B3GALT1 AC073050.1 PHOSPHO2 CFAP210 ENSG00000213160
ENSG00000213981 ERICH2 DLX1 AC078883.2 RAPGEF4 RAPGEF4-AS1 CDCA7 LOC100289479 LINC01305 HOXD9 AC017048.2 AC092162.2 AC074286.1 IFT70B CHROMR ENSG00000237298 SESTD1 ZNF385B UBE2E3 ENSG00000236153 FRZB LOC105373780 SLC40A1 AKAP19 STAT4
TMEFF2 DNAH7 STK17B HECW2 CCDC150 ENSG00000282836 ANKRD44 ANKRD44-AS1 ENSG00000225979 SF3B1 HSPE1-MOB4 AC011997.1 SATB2-AS1 FTCDNL1 C2orf69 LOC101927687 AOX1 ORC2 ENSG00000183308 MTND5P25 KIAA2012 KIAA2012-AS1 SUMO1 BMPR2 ENSG00000289490
ICA1L ENSG00000270664 NRP2 INO80D NDUFS1 ADAM23 MIR2355 MIR7845 PLEKHM3 IDH1 IDH1-AS1 PIKFYVE MAP2 AC079610.1 FN1 ENSG00000230695 LINC01614 SMARCAL1 ENSG00000235042 RPL37A RPL37A-DT DIRC3 CATIP-AS2 RNF25 STK36
TTLL4 WNT6 CDK5R2 LINC01494 IHH NHEJ1 CNPPD1 ENSG00000290093 RETREG2 ANKZF1 ATG9A STK16 GLB1L MIR153-1 AC114803.1 RESP18 ENSG00000227432 AC019211.1 ENSG00000290000 EPHA4 AC079834.2 PAX3 CCDC140 RNF228 CT75
MRPL44 RHBDD1 ENSG00000290086 DNER SP110 ENSG00000279964 GPR55 AC012507.3 ENSG00000235013 C2orf72 PSMD1 ARMC9 LINC00471 NMUR1 ENSG00000204121 AC068134.2 PRSS56 INPP5D HJURP AGAP1 ACKR3 COPS8 COPS8-DT RAB17 LRRFIP1
UBE2F UBE2F-SCLY SCLY ILKAP AC016999.1 MIR149 GPC1-AS1 RNPEPL1 ENSG00000225521 ATG4B THAP4 D2HGDH AC114730.1 AC093642.7 RBCK1 TBC1D20 RSPO4 ENSG00000274269 LOC100289473 ZNF343 UBOX5 FASTKD5 SLC4A11 AL109976.1 CENPB
RPL21P2 RPS4XP2 PRND AL121890.4 PROKR2 FERMT1 ENSG00000289505 SPTLC3 ENSG00000287410 ENSG00000218902 OVOL2 DZANK1 POLR3F LINC00652 LCDR RPL12P12 ENSG00000243810 RALGAPA2 ENSG00000289431 PAX1 ENSG00000230492 AL049651.2 GZF1 CST9 APMAP
AL035661.2 FAM182A AL078587.1 AL078587.2 ENSG00000227195 MIR663A DUX4L32 DUX4L37 DEFB123 HM13 ID1 ENSG00000289875 TPX2 ENSG00000289492 PDRG1 NOL4L-AS1 AL133343.1 E2F1 EIF2S2 XPOTP1 NCOA6 UQCC1 RNU6-759P ENSG00000219608 SCAND1
ENSG00000232406 AAR2 NDRG3 DSN1 MTCL2 MROH8 RPN2 BLCAP AL359555.2 BPI ENSG00000235408 SNHG17 ACTR5 PTPRT PTPRT-DT ENSG00000237555 SGK2 IFT52 Z98752.4 JPH2 GDAP1L1 FITM2 CCN5 KCNS1 AL021578.1
WFDC10A ZSWIM1 AL008726.1 PLTP EYA2 GAPDHP54 ZMYND8 ENSG00000289848 SULF2 AL357558.3 AL121888.2 SNORD12C ENSG00000274760 CEBPB CEBPB-AS1 RIPOR3-AS1 RIPOR3 BCAS4 KCNG1 ENSG00000279835 NFATC2 ATP9A AL391097.3 RNU7-14P MC3R
BMP7 LOC112268270 ENSG00000218018 CTCFL VAPB STX16 STX16-NPEPL1 ENSG00000237121 NELFCD ENSG00000285091 SYCP2 FAM217B PPP1R3D CDH4 CDH4-AS1 TAF4 LOC105372705 ENSG00000289236 PSMA7 RPS21 RPS21-DT MIR1-1HG ENSG00000277496 NTSR1 MRGBP
ENSG00000236527 AL096828.6 AL096828.5 BIRC7 LOC105372725 AL121829.2 SRMS RTEL1 LIME1 ENSG00000273047 ENSG00000229299 ZBTB46 ENSG00000279610 UCKL1-AS1 C20orf204 IL9RP5 LOC102724023 LOC102724159 LOC102724594 LOC102724652 ABCC13 USP25 MIR99AHG BTG3 NCAM2
RNGTTP1 APP APP-DT CYYR1-AS1 LINC01697 HEMK2 ENSG00000236056 KRTAP6-1 AP000248.1 SCAF4 MIS18A-AS1 URB1 ENSG00000256073 EVA1C PAXBP1 EPCIP-AS1 LOC101928107 ENSG00000249209 SLC5A3 MRPS6 ENSG00000272657 SIM2 RIPPLY3 AP001437.2 LINC00114
LINC01700 ENSG00000237373 GET1 GET1-SH3BGR MIR6508 B3GALT5 MIR3197 ENSG00000280109 MIR6814 ZBTB21 UMODL1 ABCG1 TFF2 UBASH3A AP001626.1 AP001628.2 MIR6070 HSF2BP RRP1B ENSG00000288593 PWP2 GATD3 AP001062.1 ENSG00000274225 KRTAP10-1
KRTAP10-4 ENSG00000289009 PICSAR LOC124905040 COL18A1 AL133492.1 AJ239328.1 ENSG00000289224 COL6A1 AP001476.2 COL6A2 ENSG00000227438 FTCD LSS MCM3AP-AS1 PRMT2 ENSG00000225293 HDHD5 HDHD5-AS1 CECR3 ENSG00000231004 ENSG00000228045 AC016027.3 PI4KAP1 DGCR2
AC004471.1 ESS2 DGCR8 SCARF2 KLHL22 MED15 ENSG00000229107 CRKL LRRC74B ENSG00000206145 ENSG00000290799 HIC2 SDF2L1 IGLVV-66 ENSG00000253242 IGLV7-46 IGLV1-44 ENSG00000230821 ENSG00000253631 IGLV2-8 MIR650 GNAZ BCR BCRP8 FBXW4P1
RN7SL263P ENSG00000215478 ENSG00000234928 ENSG00000290958 C22orf15 GSTT2B GUCD1 SNRPD3 ENSG00000182351 LRP5L CRYBB2P1 SEZ6L LOC105372971 AL008638.3 AL020994.1 AL049536.1 MN1 CCDC117 RHBDD3 EWSR1 AC002059.1 NEFH NF2 CABP7 CABP7-DT
AC004882.3 ASCC2 ENSG00000279699 SF3A1 CCDC157 RNF215 SEC14L2 LOC107985579 ENSG00000214161 PES1 DUSP18 ENSG00000213888 PISD ENSG00000227813 AL008719.1 BPIFC TIMP3 ISX HMGXB4 Z82244.1 MCM5 ENSG00000288777 APOL3 MIR6819 TXN2
NCF4 ENSG00000231467 CDC42EP1 LGALS2 POLR2F-AS1 AL031587.2 AL022322.1 TPTEP2-CSNK1E CBY1 FAM227A AL021707.9 DNAL4 NPTXR CBX6 APOBEC3B-AS1 LOC107985563 APOBEC3G CBX7 AL031590.1 SYNGR1 MGAT3 SACK1F EP300-AS1 TOB2 ENSG00000289841
SNU13 TNFRSF13C SMIM45 SERHL ENSG00000229608 MCAT SCUBE1-AS2 SCUBE1 LINC01639 MPPED1 ENSG00000223843 SULT4A1 SHISAL1 RTL6 LINC00229 PHF21B NUP50 NUP50-DT AL008718.2 ENSG00000235159 ENSG00000289044 TTC38 LINC02925 ENSG00000288540 Z82249.1
TAFA5 Z97192.4 ZBED4 PIM3 TTLL8 PANX2 HDAC10 MAPK12 KLHDC7B CPT1B ARSA ENSG00000289244 AC000050.1 AC002056.2 RABL2B IL5RA CRBN LOC124906209 BHLHE40-AS1 SSUH2 SRGAP3 SRGAP3-AS4 ENSG00000214041 SETD5 RPUSD3
VHL TATDN2 SEC13 SLC6A11 ENSG00000287964 MKRN2 SNORA7A ENSG00000250939 LINC00620 CHCHD4 TMEM43 AC090952.2 AC090957.1 AC087591.1 LINC02011 HACL1 AC090948.3 EFHB ENSG00000265028 LRRC3B ENSG00000225386 ENSG00000271943 ENSG00000235493 CMC1 RBMS3-AS3
LOC124900559 MLH1 EPM2AIP1 GOLGA4 GOLGA4-AS1 ITGA9 ENSG00000231668 MIR6822 XIRP1 SLC25A38 AC104850.2 RPSA RPL14 MRPS31P1 HHATL HHATL-AS1 SNRK ENSG00000271192 TCAIM AC104187.1 ENSG00000186448 ENSG00000233509 EXOSC7 ZDHHC3 CXCR6
FYCO1 ENSG00000288717 CCRL2 CCR5AS LINC02009 RTP3 AC104304.3 KIF9 KLHL18 SCAP ELP6 CSPG5 MAP4 PLXNB1 PFKFB4 TMEM89 SLC26A6 CELSR3 ENSG00000228350 NCKIPSD ARIH2 ARIH2OS USP19 BSN BSN-DT
INKA1 MIR5193 TRAIP MST1R AC105935.1 RBM5 SEMA3F SLC38A3 LSMEM2 TUSC2 ZMYND10 CACNA2D2 C3orf18 DOCK3 MIR4787 ENSG00000213587 IQCF5 PARP3 RRP9 MIR135A1 TNNC1 NT5DC2 STIMATE STIMATE-MUSTN1 PRKCD
ACTR8 ARF4 ENSG00000272146 AC137936.1 DNASE1L3 PXK CFAP20DC ENSG00000243295 FHIT FEZF2 CADPS SYNPR ADAMTS9-AS2 ADAMTS9 LRIG1 TAFA4 ENSG00000270562 GPR27 ENSG00000285708 ENSG00000163602 PDZRN3 ENSG00000278934 ENSG00000241622 DUX4L26 RPL23AP49
ROBO1 C3orf38 EPHA3 PROS1 ARL13B CRYBG3 ENSG00000282527 AC026100.1 CPOX ST3GAL6 ENSG00000239445 ARHGEF28P1 DUBR IFT57 AC117509.1 AC108693.2 QTRT2 CCDC191 RN7SL815P LRRC58 BTNL12P NDUFB4 RABL3 GTF2E1 HNRNPA1P23
WDR5B ENSG00000242531 WDR5B-DT SLC49A4 SEC22A CCDC14 MIR6083 UMPS ENSG00000288713 ENSG00000244286 ALG1L1P ALDH1L1 ALDH1L1-AS2 TXNRD3 NUP210P1 CHCHD6 PLXNA1 AC133681.1 ENSG00000288769 DNAJB8 LINC01565 MARK2P19 FAM86HP NUDT16 NUDT16-DT
CPNE4 CDV3 RYK LOC102724019 ENSG00000286396 MRAS COPB2 COPB2-DT NMNAT3 RPL31P21 LRRC78P AC072028.1 U2SURP U2SURP-AS1 PLOD2 PLSCR4 GYG1 COMMD2 RNF13 LINC01998 AC117386.2 ENSG00000289086 AC078816.1 DHX36 PLCH1
LINC02029 CCNL1 VEPH1 GFM1 LOC100287290 MFSD1 AC080013.5 LINC01322 AC007849.1 ACTRT3 AC078802.1 SLC7A14-AS1 AC026316.2 ENSG00000287899 NCEH1 AC108667.2 ENSG00000240429 GNB4 H3P13 CCDC39-AS1 CCDC39 FXR1 ENSG00000276690 SOX2 ENSG00000278026
AC084211.1 AC083801.2 DCUN1D1 CYP2AB1P DVL3 CAMK2N2 ENSG00000283625 EHHADH MIR5588 SENP2 KNG1 AC112907.3 SNORD2 AC112907.1 MCF2L2P1 ENSG00000289971 BCL6 ENSG00000289331 ENSG00000290021 RNU6-1109P ENAHP1 GMNC ENSG00000232874 AC046143.2 XXYLT1
RPL24P6 RN7SL73P AC233280.1 SMBD1P SDHAP1 LINC00885 ENSG00000289219 PAK2 MELTF ZNF721 ABCA11P PCGF3 PCGF3-AS1 CPLX1 AC139887.5 CTBP1-AS CTBP1-DT FAM53A ZFYVE28 ENSG00000290180 RGS12 LRPAP1 AL121796.1 LINC02171 MSX1
RN7SKP113 EVC ENSG00000289414 JAKMIP1 C4orf50 ENSG00000286176 S100P AC097382.3 TADA2B CFAP184 ENSG00000245468 AC097381.3 ENSG00000290015 HTRA3 AC105345.1 LOC105369250 RNA5SP155 ZNF518B ENSG00000287154 HS3ST1 ENSG00000287778 NKX3-2 ENSG00000250634 CPEB2-DT TAPT1
TAPT1-AS1 QDPR NCAPG DCAF16 PACRGL SEPSECS ENSG00000281501 NWD2 PGCKA1 LINC02265 CHRNA9 AC108050.1 LINC00682 SLC30A9 BEND4 ATP8A1 ENSG00000260519 KCTD8 GABRA4 SPATA18 USP46-DT AC104066.4 SCFD2 FIP1L1 ENSG00000282278
LNX1-AS1 ENSG00000229585 SRD5A3 ENSG00000288695 CLOCK ENSG00000272969 NMU SPINK2 UBA6 UBA6-DT YTHDC1 AC009570.1 DCK PF4 CXCL2 ENSG00000289241 STBD1 ENSG00000289515 CCNI ENSG00000289496 CCNG2 ENSG00000289379 CFAP299 BMP3 TMEM150C
SCD5 THAP9 THAP9-AS1 COQ2 ARHGAP24 ENSG00000284968 HSD17B11 ENSG00000249262 PPM1K PPM1K-DT AC105445.1 ATOH1 BMPR1B ENSG00000249599 DAPP1 LAMTOR3 DNAJB14 LRRC37A15P KRT8P46 GSTCD INTS12 OSTC ETNPPL PLA2G12A MIR302C
MIR302D MIR367 MIR302A MIR302CHG MIR302B AC106864.1 RPL32P13 ARSJ NDST3 QRFPR EXOSC9 CCNA2 BBS12 ENSG00000224786 SPRY1 INTU AC093591.2 PCDH10 PCDH10-DT AC131956.2 SLC7A11 MGARP AC112236.2 MGST2 MAML3
CLGN ELMOD2 INPP4B C4orf51 ZNF827 TTC29 PRMT9 MIR4799 NR3C2 RNA5SP166 LRBA-AS1 FHIP1A FHIP1A-DT GATB RNU6-1196P TMEM131L TLR2P1 DCHS2 MAP9 GUCY1A1 CTSO AC093817.2 ETFDH C4orf46 TMA16
FAM218A TLL1 SPOCK3 CBR4 ENSG00000251445 ENSG00000251171 HPF1 ENSG00000229204 AC079768.2 ENSG00000289508 AADAT HAND2 HAND2-AS1 GLRA3 ENSG00000248249 SPCS3 SPCS3-AS1 ENSG00000289149 ENSG00000289520 VEGFC NEIL3 TRAPPC11 RWDD4 IRF2 IRF2-DT
ENSG00000286256 TLR3 FAM149A MTNR1A ENSG00000272297 FAT1 ENSG00000260774 LOC100310782 AHRR SLC9A3 CEP72 ENSG00000249650 AC026740.1 ZDHHC11 MIR4635 ENSG00000287486 LINC01511 LSINCT5 ROPN1L ENSG00000250600 DAP DAP-DT ENSG00000288967 ENSG00000248457 TRIO
ENSG00000272057 FBXL7 AC020980.1 RETREG1-AS1 AC022113.1 AC026785.3 TAF11L3 GUSBP1 ENSG00000259786 AC022447.2 RPL27P10 LOC124900957 ENSG00000290548 TTC23L TTC23L-AS1 PRLR SPEF2 UGT3A2 SLC1A3 CPLANE1 CPLANE1-AS1 WDR70 GDNF ENSG00000248587 EGFLAM-AS5
INTS6P1 SELENOP ANXA2R NNT ENSG00000248092 PELO ITGA1 ITGA2-AS1 NDUFS4 ENSG00000280159 SLC38A9 RNA5SP184 ENSG00000248727 AC008937.1 LINC03152 RNF180 SREK1IP1 CWC27 ENSG00000269961 SREK1 AC025442.1 ENSG00000248846 ENSG00000229666 AC024581.1 MARVELD2
MCCC2 PTCD2 FOXD1 ENSG00000288883 POC5 F2R ENSG00000225407 AC008581.1 AC108482.2 JMY CMYA5 AC008496.3 MTX3 SERINC5 ENSG00000288741 ANKRD34B ENSG00000251001 XRCC4 TMEM167A EDIL3 EDIL3-DT AC010595.1 ENSG00000289462 RPS3AP22 ARRDC3-AS1
ARRDC3 AC026780.1 NR2F1-AS1 ENSG00000289274 POU5F2 AC108102.1 SLF1 KIAA0825 AC025766.1 ARSK SKIC3 GGCTP1 AC020900.1 ENSG00000251513 RIOK2 AC008883.3 RGMB-AS1 ENSG00000249515 MTND5P10 FAM174A FAM174A-DT PDZPH1P NUDT12 ENSG00000251026 AC091917.1
SLC25A46 WDR36 AC008572.1 ENSG00000185641 SRFBP1 LOX ENSG00000249916 PPIC ENSG00000249112 ENSG00000248752 LINC02240 AC116362.2 GRAMD2B LOC124901189 PHAX MARCHF3 ENSG00000250080 MEGF10 MEGF10-DT LYRM7 ENSG00000253067 ENSG00000224431 PDLIM4 ENSG00000197536 ENSG00000283782
LINC02863 KIF3A XTBD1 SEC24A SAR1B MTND4P12 ENSG00000263963 PITX1-AS1 ENSG00000223539 SLC25A48 IL9 SMAD5 ENSG00000275646 ENSG00000277524 SPOCK1 PKD2L2 ENSG00000250159 BRD8 KIF20A AC104116.1 MZB1 CXXC5 CXXC5-AS1 ENSG00000254363 ENSG00000283155
PCDHB16 ENSG00000279068 TAF7 ENSG00000288095 RNF14 NDFIP1 SPRY4 POU4F3 STK32A ENSG00000250343 JAKMIP2 LOC100288484 HTR4 SLC26A2 RPS14 SYNPO-AS2 DCTN4 IRGM TNIP1 GRIA1 AC026688.2 GEMIN5 THG1L RNU2-48P AC025437.4
AC025437.5 EBF1 LINC02202 ENSG00000279204 UBLCP1 ENSG00000288764 ZBED8 AC011389.2 SLIT3 KCNIP1-AS1 GABRP ENSG00000253348 ENSG00000275038 SH3PXD2B BNIP1 ENSG00000253172 NSG2 AC025752.1 ENSG00000213376 DRD1 THOC3 MIR4281 AC113391.2 ZNF346 RAB24
PRELID1 LMAN2 ENSG00000248996 DOK3 DDX41 ZNF354B ADAMTS2 AC109479.3 ENSG00000228259 HMGB3P22 MAML1 LTC4S CNOT6 MIR8089 FOXO1B LINC01962 ENSG00000250222 MIR4638 LINC03066 IRF4 FOXF2 AL359852.2 LINC02521 WRNIP1 SERPINB6
ENSG00000271361 ENSG00000288612 LINC02525 CDYL CDYL-AS1 FARS2-AS1 AL031123.2 LOC105374901 AL136361.1 DSP ENSG00000217746 AL359378.1 MIR5689HG ENSG00000238076 PAK1IP1 C6orf52 RNA5SP203 GCM2 ENSG00000235051 ERVFRD-1 AL139807.1 CD83 ENSG00000274212 MYLIP RBM24
ENSG00000287559 ENSG00000288812 KIF13A ENSG00000289097 RNF144B AL512380.2 NRSN1 MRS2 KRT8P43 SLC17A3 TRIM38 LINC02980 H1-2 H2BC4 ENSG00000291336 H4C4 H2AC7 H2BC7 ENSG00000282988 H4C5 H2BC8 H2AC8 BTN2A3P HCG11 ABT1
H2BC11 H2AC11 H2BC12 MIR3143 H2AC12 ENSG00000290009 ZNF391 LINC01012 ENSG00000217862 ZKSCAN4 ZKSCAN3 ENSG00000287279 ENSG00000224157 AL662791.1 OR12D3 MOG HLA-F-AS1 ENSG00000227758 ENSG00000273340 MCCD1P1 POLR1H POLR1HASP ENSG00000278773 TRIM31 TRIM26BP
ENSG00000224486 HLA-E IER3 HCG20 ENSG00000237923 VARS2 POU5F1 MIR6891 ENSG00000271581 MCCD1 NFKBIL1 ATP6V1G2 ATP6V1G2-DDX39B LTA ENSG00000289406 TNF SAPCD1 LSM2 SNORD48 SNHG32 ENSG00000244255 PRRT1 PPT2-EGFL8 LOC100507547 ENSG00000285085
EGFL8 AGER GPSM3 HLA-DRB5 TAP1 PSMB9 HLA-DOA HLA-DPB1 COL11A2 CUTA LINC00336 UQCC2 LEMD2 MIR6835 ENSG00000227154 MAPK14 STK38 RNU1-88P CDKN1A DINOL CCDC167 LOC124901525 SAYSD1 DAAM2 MOCS1
TUBBP9 UNC5CL OARD1 ENSG00000225690 ENSG00000223946 TAF8 GUCA1A TRERF1 BICRAL RPL7L1 PEX39 CNPY3 ENSG00000287825 MRPL2 KLC4 SRF ENSG00000245261 DNPH1 SLC22A7 ABCC10 GTPBP2 LOC105375070 LINC01512 LOC124901321 ENSG00000231881
ENSG00000183239 SLC29A1 AARS2 ANKRD66 ENSG00000164393 ADGRF4 MCM3 ENSG00000216775 LOC730101 TMEM14A LOC128092246 KLHL31 PRIM2 ENSG00000218048 ADGRB3 ENSG00000230910 LOC127898563 OGFRL1 LINC00472 AL035467.2 KCNQ5 ENSG00000285844 KHDC1-AS1 ENSG00000243501 COX7A2
ENSG00000285401 MYO6 HTR1B IRAK1BP1 HMGN3 HMGN3-AS1 LCAL1 TENT5A IBTK CYB5R4 CEP162 ENSG00000287294 SNX14 SNHG5 SNORD50B ENSG00000217769 ENSG00000220240 HTR1E SLC35A1 ORC3 RARS2 RNGTT ENSG00000289931 SRSF12 UBE2J1
RN7SL11P ENSG00000287683 POU3F2 COQ3 CCNC MCHR2 MCHR2-AS1 PRDM1 LINC02532 Z98742.1 ENSG00000287044 FOXO3 CEP57L1 ZBTB24 ZBTB24-DT DDO LOC100420531 ENSG00000219329 LINC02527 ENSG00000236347 ENSG00000289198 DNAJA1P4 NT5DC1 LOC124901385 RWDD1
ENSG00000289304 ENSG00000287253 GOPC CEP85L MCM9 AL137009.1 FAM184A GJA1 NKAIN2 TPD52L1 TRMT11 KIAA0408 ENSG00000289190 SAMD3 TAAR8 ENSG00000223586 TCF21 TARID HBS1L LOC124901405 MAP7 MAP7-AS1 IL20RA PERP ARFGEF3
CCDC28A CCDC28A-AS1 ENSG00000234147 ENSG00000229017 TUBB8P2 PEX3 ADAT2 RNA5SP221 FUCA2 LTV1 SF3B5 UTRN GRM1 RAB32 STXBP5-AS1 STXBP5 KATNA1 LATS1 LOC645967 NUP43 RAET1E ENSG00000285991 RAET1G ENSG00000216621 CCDC170
SYNE1-AS1 MTRF1L OPRM1 ENSG00000275419 AL355297.3 AL355297.2 ENSG00000233044 ZDHHC14 AL117344.2 MRPL18 TCP1 SLC22A3 AL109933.5 LOC102724087 AGPAT4 AL590302.2 ENSG00000231654 GPR31 TTLL2 AFDN LINC01558 AL606970.1 AL596442.4 LOC101929614 PSMB1
TBP PDCD2 ENSG00000287883 ENSG00000249852 AC188617.2 PDGFA COX19 UNCX NUDT1 ENSG00000230914 CHST12 GNA12 CARD11 FOXK1 RADIL MMD2 ENSG00000290091 MIR589 ENSG00000235944 ENSG00000291099 CYTH3 RAC1 KDELR2 GRID2IP INTS15
ZNF853 CCZ1B C1GALT1 ENSG00000233108 TMEM106B SNX13 ENSG00000279048 HDAC9 TWIST1 AC003986.3 RAPGEF5 KLHL7 ENSG00000230658 OSBPL3 SPMIP4 LOC124901604 SNX10 HOXA1 HOXA2 HOXA5 HOXA-AS3 HOXA9 HOXA10-AS MIR196B ENSG00000278020
AC004080.1 AC005013.1 CPVL-AS2 CPVL-AS1 LOC128966558 AC004593.2 PRR15 ENSG00000223813 WIPF3 AC005154.3 ENSG00000281039 AQP1 ADCYAP1R1 RPS29P14 TBX20 ENSG00000289335 SFRP4 EPDR1 TRGV9 ENSG00000226212 TRG-AS1 VPS41 AC004837.2 LOC100422519 ENSG00000233225
STK17A URGCP URGCP-MRPS24 UBE2D4 DBNL ENSG00000288746 POLD2 MYL7 YKT6 RPL32P18 NUDCD3 H2AZ2 PURB AC004847.1 RAMP3 IGFBP3 LINC01447 LINC02902 ENSG00000273720 ZNF713 ENSG00000249773 AC073210.3 ERV3-1 ENSG00000237026 ENSG00000289108
ENSG00000272693 LINC03006 TPST1 LINC00174 LINC03011 RABGEF1 AC027644.3 MTND4P3 AC211476.2 PMS2P7 STAG3L3 GTF2IP4 SPDYE10 RNU6-1198P ENSG00000277072 ENSG00000289346 ENSG00000290833 ENSG00000275121 SRRM3 ZP3 DTX2 CCDC146 ENSG00000214439 ENSG00000291121 SEMA3C
ENSG00000230617 ELAPOR2 AC004023.1 ABCB4 DPY19L2P4 GNG11 AC003092.1 CASD1 ENSG00000231764 ENSG00000284627 KPNA7 ZNF655 ENSG00000272647 TMEM225B ZSCAN25 GJC3 AC004522.3 LAMTOR4 ENSG00000288976 PILRA ENSG00000289760 MOSPD3 UFSP1 MIR4653 NAT16
IFT22 AC005096.1 ORAI2 MIR4467 POLR2J POLR2J3-UPK3BL2 POLR2J3 RASA4 FAM185A AC105052.5 SLC26A5 RELN RINT1 ENSG00000233705 LAMB4 DNAJB9 THAP5 LRRN3 AC073626.1 ANKRD7 RNA5SP241 WNT16 FEZF1 FEZF1-AS1 CADPS2
IQUB ZNF800 SND1-IT1 LRRC4 IMPDH1 ENSG00000242588 ATP6V1F FLNC-AS1 KCP ENSG00000242162 STRIP2 SMKR1 ZC3HC1 KLHDC10 LINC03008 MEST ENSG00000277269 KLF14 RPS14P10 LOC101928782 EXOC4 AKR1B10 NUP205 CREB3L2-AS1 LOC124900243
ENSG00000103200 AC005692.3 AC005692.2 DENND11 TRBV7-6 FAM131B-AS2 MIR6892 LOC154761 ENSG00000213210 LOC155060 ZNF777 ZNF767P SSPOP ZNF862 ATP6V0E2 ATP6V0E2-AS1 AC093458.1 ENSG00000279536 ENSG00000276538 RARRES2 ZNF775-AS1 GIMAP8 EIF2AP3 ENSG00000289052 NOS3
FASTK CRYGN FABP5P3 ACTR3B ENSG00000289146 ENSG00000217825 AC008060.4 NOM1 ENSG00000285821 PTPRN2 DYNC2I1 ZNF596 ENSG00000223508 AC004908.2 AC100810.3 CLN8-AS1 ENSG00000289473 AGPAT5 ENSG00000249898 MIR4659A MIR4659B DEFB104A AC087269.3 MFHAS1 PRSS51
RP1L1 LOC101929269 XKR6 ENSG00000269954 FAM86B1 AC145124.1 FAM86B2-DT FAM86B2 ENSG00000284746 LINC03019 NAT1 AC025062.3 LOC124900256 FHIP2B AC105206.1 PHYHIP EGR3 PEBP4 CHILL1 LOC254896 ENSG00000284956 CHMP7 LOXL2-AS1 ENSG00000289461 NEFL
ENSG00000287185 LOC124901864 PPP2R2A ADRA1A CHRNA2 ESCO2 RNU6-1276P PBK LOC100130612 PNOC AC021678.2 INTS9 HMBOX1 DCTN6 DCTN6-DT UBXN8 ZNF703 ENSG00000253181 ADGRA2 GOT1L1 ASH2L TACC1 PLEKHA2 ADAM3A ENSG00000254067
VDAC3 ENSG00000254131 RNU6-819P ENSG00000289275 PCMTD1 ENSG00000228801 TCEA1 UBXN2B NSMAF TOX-DT TOX AC068389.1 AC022182.2 LINC01414 PDE7A ENSG00000272192 AC084082.1 RRS1 RRS1-DT VXN PREX2 ENSG00000213003 NCOA2 TRPA1 AC100823.1
STAU2-AS1 ENSG00000270866 LINC01109 ZFHX4-AS1 AC016240.1 AC009686.1 ENSG00000290914 ZFAND1 CHMP4C SNX16 LINC02235 RALYL RBIS CA13 ENSG00000258256 WWP1-AS1 ENSG00000275103 DECR1 CALB1 TRIQK AC010834.3 AC010834.1 VIRMA VIRMA-DT GDF6
UQCRB UQCRB-AS1 ERICH5 POP1 RIDA COX6C AC105328.1 ENSG00000253923 KLF10 ENSG00000250929 ENSG00000288945 ENSG00000253477 AC012564.1 RSPO2 NUDCD1 ENY2 TRPS1 ENPP2 TAF2 AP005717.2 DEPTOR ENSG00000245330 ZHX2 AC016405.2 ENSG00000272384
LOC392266 FAM91A1 TMEM65 MTSS1 LINC00964 LOC105375743 AC018714.2 LINC02912 ASAP1 MIR7848 LOC101927845 ENSG00000289741 ENSG00000254197 GPR20 MROH5 LOC124902031 C8orf90 TSNARE1 AC134682.1 ADGRB1 ARC LOC101928087 ENSG00000289411 LY6K THEM6
LNCOC1 AC108002.1 LY6S-AS1 LY6L LY6H GPIHBP1 RHPN1-AS1 ENSG00000255050 EEF1D TIGD5 ENSG00000254812 ENSG00000181097 ENSG00000254973 EXOSC4 AC109322.1 MIR6847 ENSG00000290230 WDR97 TSSK5P HSF1 BOP1 AC233992.1 DGAT1 SCRT1 CATSPERQ
ENSG00000271698 MIR939 ENSG00000255182 MIR6850 AF235103.3 ZNF16 DOCK8 IGHEP2 PLGRKT ERMP1 PTPRD PTPRD-DT AL161449.2 NFIB-AS1 FREM1 SNAPC3 CNTLN ENSG00000228810 ADAMTSL1 SLC24A2 AL158077.2 AL591222.1 MLLT3 KLHL9 CDKN2B-AS1
AL449423.1 MOB3B ENSG00000285103 LINGO2 TOPORS ENSG00000288684 AQP7 TRBV21OR9-2 ENSG00000279336 ENHO PHF24 PIGO PIGO-AS1 CIMIP2B TESK1 ENSG00000288586 ARHGEF39 TPM2 CLTA MELK AL450267.1 PAX5 ENSG00000276412 LOC124906869 PGM5-AS1
LINC01506 PIP5K1B PABIR1 FXN ENSG00000285130 MAMDC2 TRPM3 ABHD17B C9orf85 ENSG00000288865 AGAP1P2 TRPM6 C9orf40 ENSG00000203321 ENSG00000234644 RFK VPS13A-AS1 GNAQ AL499602.1 KIF27 AGTPBP1 GOLM1 LINC02893 CKS2 AUH
SUSD3 WNK2 ENSG00000289031 PHF2 MIR548AU MIRLET7D ENSG00000282886 ENSG00000225194 RNU6-1160P ZNF782 SLC71A3P AL590705.1 ENSG00000254483 SUGT1P4-STRA6LP FOXE1 ANP32B TBC1D2 ANKS6 GALNT12 LOC124902229 ENSG00000277828 NR4A3 MSANTD3 PGAP4 GRIN3A
SMC2 ENSG00000279609 PALM2AKAP2-AS1 ECPAS ZNF483 DNAJC25 DNAJC25-GNG10 SUSD1 ENSG00000225513 ZFP37 BSPRY ZNF618 AL138895.1 TMEM268 TNFSF15 DELEC1 TNFSF8 CDK5RAP2 PHF19 AL513122.2 NDUFA8 MORN5 STRBP DENND1A LHX2-AS1
PSMB7 ADGRD2 ENSG00000236643 GOLGA1 PPP6C ENSG00000287782 AL356309.2 ZBTB34 RALGPS1 ANGPTL2 TOR2A FPGS LCN2 GOLGA2 SWI5 SLC27A4 TMSB4XP4 MIR219A2HG GLE1 KYAT1 PHYHD1 MIGA2 DOLPP1 AL592211.2 C9orf78
USP20 ASS1 LAMC3 UCK1 RAPGEF1 AL160271.2 AK8 SPACA9 SURF4 STKLD1 WDR5 ENSG00000273249 RNU6ATAC MIR4669 MRPS2 UBAC1 NACC2 LOC107987142 QSOX2 SNAPC4 INPP5E MIR4673 NOTCH1 NALT1 MIR4674
EGFL7 DIPK1B LCN6 MIR6722 EDF1 LCN12 ENSG00000198454 ABCA2 LINC02908 FUT7 SAPCD2 LRRC26 SSNA1 ANAPC2 TMEM203 NDOR1 RNF229 SLC34A3 TOR4A BX255925.4 NSMF CACNA1B CACNA1B-AS2 ENSG00000290588 LINC00685
AL672277.1 LINC00106 AKAP17A AL683807.2 ENSG00000169084 ZBED1 HCCS HCCS-DT FRMPD4 LOC105373133 EGFL6 PIR SYAP1 TXLNG REPS2 CDKL5 ENSG00000275800 MAP3K15 BCLAF3 MAP7D2 EIF1AX CNKSR2 LOC124905258 MBTPS2 SAT1
SAT1-DT LOC127933115 H2BP7 ENSG00000236683 ENSG00000236285 TMEM47 XK AL121578.3 MIR548AJ2 TSPAN7 ENSG00000288856 ATP6AP2 MPC1L AC092473.2 CXorf38 GPR34 RP2 ENSG00000288759 ENSG00000196741 ENSG00000235636 ENSG00000283743 CFP ZNF81 RBM3 AC115618.1
PCSK1N TIMM17B SLC35A2 ENSG00000288908 KCND1 GRIPAP1 SYP-AS1 AC232271.1 MIR501 MIR500B KANTR AL591212.1 IQSEC2 VCF2 ENSG00000227486 SPIN2B AL022157.1 ZXDB ASB12 ZC3H12B ZC4H2 EDA2R OPHN1 YIPF6 ENSG00000289038
P2RY4 MED12 PIN4 HDAC8 ENSG00000285547 TAF9B SH3BGRL HMGN5 MIR361 CHM FAM133A NAP1L3 SYTL4 BTK RPL36A RPL36A-HNRNPH2 ENSG00000237682 BEX5 ARMCX5 GPRASP3 ENSG00000223546 TCEAL7 LL0XNC01-250H12.3 ESX1 RNF128
DNAAF6 NUP62CL PRPS1 LOC101928335 PSMD10 ATG4A NXT2 CHRDL1 PAK3 PLS3 PLS3-AS1 LINC01285 KIAA1210 STEEP1 UBE2A SNORA69 RNF113A NDUFA1 RHOXF1P2 C1GALT1C1 ENSG00000228466 MEMO1P4 STAG2 ENSG00000232412 SMARCA1
ELF4 AIFM1 AL139234.1 GPR119 ARHGAP36 LINC01201 IGSF1 FIRRE MBNL3 GPC3 CCDC160 RTL8C GPR101 LINC00632 AC002368.1 EOLA1 ENSG00000241489 TMEM185A LOC100420321 EOLA2 EOLA2-DT GABRE GABRQ ZNF185 PNMA5
PWWP4 SLC6A8 ENSG00000232725 SRPK3 HCFC1-AS1 AC245140.1 AC245140.2 PLXNA3 SLC10A3 FAM3A EEF1A1P31 CMC4 BRCC3 MTCP1 VAMP7 IL9R
